# protein binding involved in heterotypic cell-cell adhesion (GO:0086080)

Organism: Mus musculus
Source: miEAA, GO Annotations indirect mature

microRNAs (47):
mmu-miR-185-5p, mmu-miR-1912-3p, mmu-miR-665-3p, mmu-miR-709, mmu-miR-3473a, mmu-miR-466j, mmu-miR-669a-3-3p, mmu-miR-5135, mmu-miR-10a-5p, mmu-miR-448-3p, mmu-miR-5106, mmu-miR-669o-3p, mmu-miR-466e-5p, mmu-miR-298-5p, mmu-miR-3074-1-3p, mmu-miR-669f-3p, mmu-miR-136-5p, mmu-miR-139-5p, mmu-miR-3089-5p, mmu-miR-758-3p, mmu-miR-491-5p, mmu-miR-1195, mmu-miR-466m-5p, mmu-miR-669a-3p, mmu-miR-466h-5p,
mmu-miR-466f-3p, mmu-miR-466p-5p, mmu-miR-669i, mmu-miR-466a-5p, mmu-miR-1954, mmu-miR-432, mmu-miR-467f, mmu-miR-339-5p, mmu-miR-181a-5p, mmu-miR-10b-5p, mmu-miR-882, mmu-miR-470-5p, mmu-miR-324-3p, mmu-miR-1199-5p, mmu-miR-669m-5p, mmu-miR-5101, mmu-miR-706, mmu-miR-1194, mmu-miR-669j, mmu-miR-466n-5p, mmu-miR-1187, mmu-miR-1934-5p
